19880498-TableS6
Homo sapiens, Harmonizome dataset GeneSigDB Published Gene Signatures

Study: PMID:19880498
Link: http://genesigdb.org/genesigdb/signaturedetail.jsp?signatureId=19880498-TableS6
Set type: PubMedID
Association: gene-PubMedID associations by PubMedID of publication reporting gene signature
Measurement: association by data aggregation

Genes (235):
ABCA1, ABHD15, ADCY3, ADCY6, ADGRA3, ADGRE2, AEBP1, AKAP12, AKTIP, AMZ2, ANKRD28, ANTXR2, AP1B1, APBB2, APLP2, ARMCX1, ATAD2, ATF5, ATG16L2, B3GALNT2, BAALC, BACH2, BCL2L11, BHLHE40, BLK,
BMPR1B, BTNL9, C11orf21, CAMK2D, CCN2, CCND2, CD109, CD24P4, CD300A, CD34, CD36, CD38, CD99, CDC40, CDC42EP3, CDCA8, CENPO, CHML, CMTM3, COL27A1, CSF2RB, CSNK1G3, CYB561, CYBB, CYFIP2,
CYTH3, CYTH4, DAPK1, DBN1, DCAF5, DCP2, DDIT3, DENND11, DGKD, DHRS3, DIAPH2, DPYD, DTL, DTX1, DTX4, DTYMK, DUSP18, E2F1, E2F2, E2F5, E2F8, ECM1, EFNA1, EIPR1, EPB41L2,
ERG, ETS2, ETV6, FAM117A, FBXO31, FLNB, FLT3, FLT4, FNBP1, FTX, GATA3, GMNN, GNAQ, GPR176, GPR18, GUCY1A1, GYG1, H1-0, HHEX, HPCAL1, HSH2D, HTATIP2, ICAM2, ID2, IFI44,
IFITM1, IFITM3, IGF2BP2, IQSEC1, IRAG2, IRAK3, IRF4, IRGM, ITGA6, ITGA9, ITPR3, JCHAIN, JDP2, KCNK12, KCNQ5, KHDRBS1, KLF4, KLF7, KLF9, KLHL9, LAIR1, LATS2, LIMD1, LINC00173, LMF1,
LMO2, LPAR6, LRRC14B, LXN, LY9, MAML3, MDFIC, MKI67, MTCL1, MTURN, MYBL2, NADK, NCAPG, NCF1, NEAT1, NEIL1, NIBAN1, NIPAL2, NIPSNAP3B, NMT2, NPY, NRXN3, OAS3, ODC1, OPN3,
OSBPL3, PALS2, PARD3, PARP15, PAX5, PCDH9, PDE4A, PECAM1, PHGDH, PHLDB2, PIEZO1, PIGV, PITPNM2, PKIG, PLSCR1, PON2, PPM1F, PRC1, PROM1, PRR5L, PSTPIP2, PTGER2, QRSL1, RAB13, RAB30,
RAB37, RAP1GAP2, RASSF2, RCBTB2, RCOR3, RECK, REM2, RFLNB, RIMS3, RIN3, S100A16, SAMSN1, SCHIP1, SERPINB1, SERPINB6, SERPINB9, SH3BP5, SH3RF3, SHANK3, SHCBP1, SLC45A3, SLC7A3, SLC8B1, SMAD1, SMCO4,
SNN, SNORD60, SOCS2, SPATS2L, STAG3, STIM2, STK35, SUCLG2, TCEAL4, TENM4, THEMIS2, TMEM131L, TMEM154, TMT1A, TNFSF4, TOX2, TPM4, TRGC2, TRIB2, TRIM73, TSPAN32, TSPAN7, TTK, TTYH2, USP32,
VPS13D, WASF1, XAF1, YBEY, ZBTB8A, ZNF333, ZNF367, ZNF703, ZNF706, ZNF92
